Glyburide
Homo sapiens, Enrichr library MAGMA Drugs and Diseases

Set type: genes mapped to variants associated with a trait
Resource: https://github.com/nybell/drugsets/tree/main/DATA/GENESETS

Genes (23):
ABCA1, ABCB11, ABCC5, ABCC8, ABCC9, AQP1, CFTR, CPT1A, CYP2C19, CYP2C9, CYP2D6, CYP3A4, G6PD, IL2, KCNJ1, KCNJ11, KCNJ5, KCNJ8, NR1I2, PPARG, SCNN1B, SLC2A4, SLCO2B1
